GO term: negative regulation of mitotic telomere tethering at nuclear periphery
Species: Schizosaccharomyces pombe
Database: Gene Ontology annotations
Description: Any process that stops, prevents or reduces the frequency, rate or extent of mitotic telomere tethering at nuclear periphery.
Identifier: GO:1904537
Synonyms: down regulation of mitotic telomere tethering at nuclear periphery; down-regulation of mitotic telomere tethering at nuclear periphery; downregulation of mitotic telomere tethering at nuclear periphery
Parent terms: is a negative regulation of biological process; is a regulation of mitotic telomere tethering at nuclear periphery
Regulates: negatively regulates mitotic telomere tethering at nuclear periphery
Aspect: biological process
Evidence codes: IPI physical interaction

Genes annotated directly (1):
- cdc2 (cyclin-dependent protein kinase Cdk1/Cdc2): involved in, IPI with rap1 (happens during mitotic M phase) PMID:22959349
